Organism: Xenopus laevis
Source: Alliance of Genome Resources disease annotations
Evidence codes: IEA electronic annotation

Associated genes (2):
- nt5c2.L (5'-nucleotidase, cytosolic II L homeolog): implicated via orthology, IEA based on NT5C2 (Hsa)
- nt5c2.S (5'-nucleotidase, cytosolic II S homeolog): implicated via orthology, IEA based on NT5C2 (Hsa)

Disease: hereditary spastic paraplegia 45
A hereditary spastic paraplegia that has material basis in mutation in the NT5C2 gene on chromosome 10q24.
Identifier: DOID:0110797
Synonyms: autosomal recessive spastic paraplegia 45; autosomal recessive spastic paraplegia type 45; autosomal recessive spastic paraplegia type 65; SPG45; SPG65
Parent terms: is a autosomal recessive disease; is a hereditary spastic paraplegia
